Organism: Mus musculus
Source: miEAA, miRTarBase mature

microRNAs (2):
- mmu-miR-340-5p
- mmu-miR-362-5p

microRNA set: Prkar1a
